Disease: prolapse of female genital organ
Species: Mus musculus
Database: Rat Genome Database disease ontology annotations
Description: A female reproductive system disease that is characterized by the descent of one or more of the pelvic structures (bladder, uterus, vagina) from the normal anatomic location toward or through the vaginal opening.
Identifier: DOID:1284
Parent terms: is a female reproductive system disease
Child terms with annotated genes: enterocele (306)
Further genes annotated only to more specific terms: 306
Evidence codes: IAGP association of genotype and phenotype

Genes annotated directly (1):
- Inhba (inhibin beta-A): IAGP from MouseDO
